Organism: Mus musculus
Source: MSigDB 2026.2.Mm, Mammalian Phenotype Ontology

Members (5):
Adap1, Tmem127, Fbxw26, Bach2, Cog6

Gene set: MP_DECREASED_MEMORY_MARKER_NK_CELL_NUMBER
reduction in the number of memory-marker NK cells with a CD44+ CD62L- phenotype
Exact source: MP:0013426
